atrial cardiac muscle cell to AV node cell communication (GO:0086066)
Homo sapiens, miEAA, GO Annotations indirect mature

microRNAs (4):
- hsa-miR-122-5p
- hsa-miR-335-5p
- hsa-miR-647
- hsa-miR-877-3p
